Organism: Arabidopsis thaliana
Source: miEAA, miRBase Pubmed precursor

microRNAs (7):
ath-MIR2933a, ath-MIR2933b, ath-MIR2934, ath-MIR2936, ath-MIR2937, ath-MIR2938, ath-MIR2939

microRNA set: 20042113
